GO term: Cul2-RING ubiquitin ligase complex
Species: Xenopus laevis
Database: Gene Ontology annotations
Description: A ubiquitin ligase complex in which a cullin from the Cul2 subfamily and a RING domain protein form the catalytic core; substrate specificity is conferred by an elongin-BC adaptor and a SOCS/BC box protein.
Identifier: GO:0031462
Synonyms: CDL2 complex; CRL2 complex; cullin-RING ligase 2
Parent terms: is a cullin-RING ubiquitin ligase complex
Aspect: cellular component
Evidence codes: IEA electronic annotation; ISS sequence or structural similarity

Genes annotated directly (3):
- arih1.L (ariadne RBR E3 ubiquitin protein ligase 1 L homeolog): part of, ISS
- fem1b.L (fem-1 homolog B L homeolog): part of, ISS
- fem1c.L (fem-1 homolog c L homeolog): part of, ISS

Genes annotated directly: part of, IEA (4):
appbp2.L, appbp2.S, cul2.L, cul2.S
